# acquired immunodeficiency syndrome

Organism: Caenorhabditis elegans
Source: Alliance of Genome Resources disease annotations
Evidence codes: IEA electronic annotation

A Human immunodeficiency virus infectious disease that results in reduction in the numbers of CD4-bearing helper T cells below 200 per microliter of blood or 14% of all lymphocytes thereby rendering the subject highly vulnerable to life-threatening infections and cancers, has material basis in Human immunodeficiency virus 1 (Lentivirus humimdef1) or Human immunodeficiency virus 2 (Lentivirus humimdef2), which are transmitted by sexual contact, transmitted by transfer of blood, semen, vaginal fluid, pre-ejaculate, or breast milk, transmitted by congenital method, and transmitted by contaminated needles. Opportunistic infections are common in people with AIDS.

Associated genes (14):
- pgp-7 (P-GlycoProtein related): implicated via orthology, IEA based on ABCB1 (Hsa)
- pgp-1 (Multidrug resistance protein pgp-1): implicated via orthology, IEA based on ABCB1 (Hsa)
- pgp-9 (P-GlycoProtein related): implicated via orthology, IEA based on ABCB1 (Hsa)
- clec-224 (C-type lectin domain-containing protein): marker via orthology, IEA based on KLRK1 (Hsa)
- pgp-12 (P-GlycoProtein related): implicated via orthology, IEA based on ABCB1 (Hsa)
- pgp-4 (P-GlycoProtein related): implicated via orthology, IEA based on ABCB1 (Hsa)
- pgp-14 (P-glycoprotein 14): implicated via orthology, IEA based on ABCB1 (Hsa)
- pgp-3 (Multidrug resistance protein pgp-3): implicated via orthology, IEA based on ABCB1 (Hsa)
- rga-8 (Rho-GAP domain-containing protein): implicated via orthology, IEA based on ARHGAP44 (Hsa)
- pgp-5 (P-GlycoProtein related): implicated via orthology, IEA based on ABCB1 (Hsa)
- xpd-1 (General transcription and DNA repair factor IIH helicase subunit XPD): implicated via orthology, IEA based on ERCC2 (Hsa)
- pgp-6 (P-GlycoProtein related): implicated via orthology, IEA based on ABCB1 (Hsa)
- pgp-8 (P-GlycoProtein related): implicated via orthology, IEA based on ABCB1 (Hsa)
- pgp-2 (ABC-type xenobiotic transporter): implicated via orthology, IEA based on ABCB1 (Hsa)

Identifier: DOID:635
Synonyms: acquired immune deficiency; Acquired Immune Deficiency Syndrome; Acquired Immuno Deficiency Syndrome; Acquired Immunodeficiency Syndromes; acquired immuno-deficiency syndromes; acquired immunologic deficiency syndrome
Parent terms: is a human immunodeficiency virus infectious disease; is a Slow Virus Diseases
